Gene list: MARCH8
Species: Homo sapiens
Database: Harmonizome dataset Pathway Commons Protein-Protein Interactions
Description: membrane-associated ring finger (C3HC4) 8, E3 ubiquitin protein ligase. MARCH8 is a member of the MARCH family of membrane-bound E3 ubiquitin ligases (EC 6.3.2.19). MARCH enzymes add ubiquitin (see MIM 191339) to target lysines in substrate proteins, thereby signaling their vesicular transport between membrane compartments. MARCH8 induces the internalization of several membrane glycoproteins (Goto et al., 2003 [PubMed 12582153]; Bartee et al., 2004 [PubMed 14722266]).[supplied by OMIM, Apr 2010] (NCBI Entrez Gene Database, 220972)
Link: http://www.ncbi.nlm.nih.gov/gene/220972
Set type: interacting protein
Association: protein-protein associations from low-throughput or high-throughput protein-protein interaction data
Measurement: association by data aggregation

Genes (9):
- CD86 (CD86 molecule)
- IL1R1 (interleukin 1 receptor type 1)
- IL1RAP (interleukin 1 receptor accessory protein)
- TFRC (transferrin receptor)
- TNFRSF10A (TNF receptor superfamily member 10a)
- UBC (ubiquitin C)
- UBE2D1 (ubiquitin conjugating enzyme E2 D1)
- UBE2D3 (ubiquitin conjugating enzyme E2 D3)
- UBE2H (ubiquitin conjugating enzyme E2 H)
